GO term: adenylate cyclase-inhibiting G protein-coupled glutamate receptor signaling pathway
Species: Homo sapiens
Database: Gene Ontology annotations
Description: An adenylate cyclase-inhibiting G protein-coupled receptor signaling pathway initiated by glutamate binding to its receptor, and ending with the regulation of a downstream cellular process.
Identifier: GO:0007196
Synonyms: adenylate cyclase-inhibiting G-protein coupled glutamate receptor signaling pathway; inhibition of adenylate cyclase activity by metabotropic glutamate receptor signaling pathway; inhibition of adenylate cyclase activity by metabotropic glutamate receptor signalling pathway; metabotropic glutamate receptor, adenylate cyclase inhibiting pathway; metabotropic glutamate receptor, adenylyl cyclase inhibiting pathway
Parent terms: is a adenylate cyclase-inhibiting G protein-coupled receptor signaling pathway; is a G protein-coupled glutamate receptor signaling pathway
Aspect: biological process
Evidence codes: IDA direct assay; IEA electronic annotation; IMP mutant phenotype

Genes annotated directly (3):
- GRM4 (glutamate metabotropic receptor 4): involved in, IMP PMID:15102938; IEA
- GRM7 (glutamate metabotropic receptor 7): involved in, IDA PMID:33500274; IDA PMID:9473604; IEA
- GRM8 (glutamate metabotropic receptor 8): involved in, IMP PMID:9473604; IEA

Genes annotated directly: involved in, IEA (6):
- GRM6 (glutamate metabotropic receptor 6)
- GRM5 (glutamate metabotropic receptor 5)
- GRIK3 (glutamate ionotropic receptor kainate type subunit 3)
- GRM1 (glutamate metabotropic receptor 1)
- GRM3 (glutamate metabotropic receptor 3)
- GRM2 (glutamate metabotropic receptor 2)
